Congenital factor XII deficiency ORPHA:330
Homo sapiens, Enrichr library Orphanet Augmented 2021

Set type: genes associated with a disease
Resource: http://www.orphadata.org/

Genes (101):
AC005077, ACY1, ADRM1, AGPAT2, AHCY, ALG3, AP1S1, ASL, AURKAIP1, BOP1, C8G, CBX8, CISD3, COASY, COMTD1, CYC1, DCXR, DDT, DECR2, DHCR7, DNPH1, DYNC2I2, EBP, ECE2, ECI1,
EIF6, EXOSC4, F12, FAM174C, FBXL6, FBXW9, FDXR, FGFR4, GALE, GALK1, GFUS, HSD17B10, ISOC2, KHK, LMAN2, LRRC45, MCAT, MDH2, MIF, MLF2, MROH6, MRPL12, MRPL28, MRPL4, MRPS12,
MRPS2, MRPS34, NAGS, NHP2, NOC4L, NTHL1, NUDT8, PEMT, PKMYT1, POP7, PRELID1, PRR7, PUSL1, PXMP2, PYCR3, RASSF7, RECQL4, REEP6, RITA1, RPUSD1, SAC3D1, SAPCD2, SDF2L1, SLC16A13, SLC25A1,
SLC25A10, SLC25A22, SLC33A2, SLX9, SORD, SORD2P, SPATA2L, STRA13, THEM6, TK1, TKFC, TMEM141, TMEM161A, TMEM238, TMUB1, TRAF7, TRIB3, TSEN34, TST, TTLL12, TUFM, WDR18, YDJC, ZDHHC12, ZNF598,
ZNHIT2
